GO term: meiotic attachment of telomere to nuclear envelope
Species: Saccharomyces cerevisiae S288C
Database: Gene Ontology annotations
Description: The meiotic cell cycle process in which physical connections are formed between telomeric heterochromatin and the nuclear envelope, facilitating bouquet formation.
Identifier: GO:0070197
Parent terms: is a chromosome attachment to the nuclear envelope; is a meiotic cell cycle process; part of meiotic telomere tethering at nuclear periphery
Aspect: biological process
Evidence codes: IMP mutant phenotype

Genes annotated directly (1):
- NDJ1 (Ndj1p): involved in, IMP PMID:18818741; IMP PMID:18818742
